Factor: ZNF687 (zinc finger protein 687) (part 2 of 2)
Species: Homo sapiens
Database: GTRD 20.06
Method: at least one ChIP-seq meta-cluster of the factor in the promoter, -1000 to +100 bp from the transcription start site

Bound genes, continued:
ITPKB, ITPKC, ITPRIPL2, IWS1, JADE1, JAG1, JAK2, JAK3, JAML, JCAD, JKAMP, JMJD4, JMY, JOSD2, JPT1, JSRP1, JUNB, JUP, KANK1, KANK2, KANSL1L, KANSL3, KARS1, KAT14, KAT5,
KAT6B, KATNA1, KATNBL1, KBTBD2, KCMF1, KCNAB2, KCNC3, KCNC4-DT, KCNIP2, KCNJ11, KCNK1, KCNK5, KCNK6, KCNN3, KCNQ2, KCTD1, KCTD16, KCTD21-AS1, KCTD5, KCTD7, KDELR2, KDM1A, KDM2A, KDM3A, KDM4C,
KDM4D, KDM5A, KDM8, KDSR, KHK, KHNYN, KHSRP, KIAA0232, KIAA0513, KIAA0586, KIAA0753, KIAA0930, KIAA1586, KIAA1671, KIAA1958, KIAA2013, KIF18A, KIF21A, KIF22, KIF26A, KIF2A, KIF9, KIFC1, KLC1, KLC2,
KLC3, KLF13, KLF4, KLF6, KLHDC2, KLHDC8A, KLHL11, KLHL18, KLHL20, KLHL32, KLHL35, KLHL36, KLHL6, KLHL9, KLK12, KLK6, KLKP1, KLRG2, KMT2C, KMT2E, KMT5C, KPNA1, KPNA4, KRABD4, KRABD5,
KRIT1, KRR1, KRT15, KRT18, KRT7, KRT7-AS, KRT8, KRTAP5-14P, KRTCAP3, KSR2, KXD1, L3HYPDH, LACC1, LACTB2, LAGE3, LAMP1, LAMTOR1, LAMTOR3, LAMTOR5, LAMTOR5-AS1, LAP3, LAPTM4A, LAPTM4B, LARP1, LARP1B,
LARP4, LARS1, LATS1, LATS2, LBH, LCA5L, LCMT1, LCMT1-AS1, LCMT2, LDAH, LDC1P, LDHA, LDHD, LEMD3, LENG8, LENG8-AS1, LENG9, LEPROTL1, LETM1, LETMD1, LFNG, LGALS1, LGALS3BP, LGALS8, LGALS8-AS1,
LGMN, LHX2, LHX6, LIAT1, LIG1, LIG4, LILRB3, LIMA1, LIMD1, LIMD2, LIMS1, LIN7B, LINC-PINT, LINC00216, LINC00365, LINC00426, LINC00467, LINC00471, LINC00607, LINC00612, LINC00629, LINC00662, LINC00881, LINC00898, LINC00910,
LINC00933, LINC00957, LINC01016, LINC01128, LINC01132, LINC01168, LINC01275, LINC01280, LINC01291, LINC01366, LINC01409, LINC01531, LINC01547, LINC01585, LINC01623, LINC01686, LINC01694, LINC01703, LINC01730, LINC01732, LINC01770, LINC02090, LINC02112, LINC02166, LINC02175,
LINC02227, LINC02236, LINC02321, LINC02361, LINC02391, LINC02401, LINC02404, LINC02482, LINC02777, LINC02851, LINC02863, LINC02901, LINC02985, LINC02987, LINC03009, LINC03011, LINC03014, LINC03015, LINC03034, LINC03052, LINGO1, LIPA, LIPT1, LIPT2, LIPT2-AS1,
LITAF, LITATS1, LIX1L-AS1, LLGL2, LMBR1, LMBR1L, LMCD1, LNCATV, LNP1, LNX1, LNX2, LOC100419928, LOC100505942, LOC100507250, LOC100996437, LOC100996660, LOC101927609, LOC101927702, LOC101928053, LOC101929270, LOC101929566, LOC102723324, LOC105370103, LOC105370532, LOC105370645,
LOC105371430, LOC105372988, LOC105374971, LOC105376060, LOC105378933, LOC107984399, LOC107986951, LOC122526780, LOC124900193, LOC124900217, LOC124900275, LOC124900339, LOC124900375, LOC124900530, LOC124901355, LOC124901405, LOC124902108, LOC124902629, LOC124902860, LOC124903372, LOC124904048, LOC124904154, LOC124904478, LOC124904613, LOC124904631,
LOC124904642, LOC124905119, LOC124906712, LOC390332, LOC646012, LOC93463, LOH12CR2, LONRF2, LPAR2, LPAR5, LPCAT1, LPIN3, LPXN, LRBA, LRCH4, LRFN4, LRIG1, LRP2BP, LRP3, LRRC14, LRRC27, LRRC3-DT, LRRC37A3, LRRC37A5P, LRRC37A6P,
LRRC56, LRRC58, LRRC75B, LRRC78P, LRRC8B, LRRC8D, LRRFIP2, LRSAM1, LSM10, LSM14A, LSM14B, LSP1P4, LSS, LTA4H, LTAP1, LTBP4, LTBR, LTK, LTO1, LTV1, LUC7L, LUC7L2, LUC7L3, LUZP1, LY6D,
LYPD6B, LYRM1, LZTFL1, LZTR1, MACIR, MACO1, MACROD1, MACROH2A1, MAD1L1, MAD2L1BP, MADD, MAF1, MAGI1, MAL2, MALAT1, MALSU1, MALT1, MAN1B1, MAN1B1-DT, MAN2A2, MANBAL, MANEA-DT, MAP1LC3B, MAP1LC3B2, MAP2K1,
MAP2K2, MAP2K4, MAP2K4P1, MAP3K14, MAP3K2, MAP3K2-DT, MAP3K3, MAP4, MAP6D1, MAP7, MAP7D1, MAPDA, MAPK1, MAPK10, MAPK12, MAPK3, MAPK6, MAPK6-DT, MAPK8, MAPK8IP3, MAPKAP1, MAPKBP1, MAPRE2, MAPT, MARCHF5,
MARCHF7, MARCHF8, MARCHF9, MARS2, MARVELD1, MAST2, MASTL, MAT2A, MATN1-AS1, MAX, MAZ, MBD1, MBD3, MBD4, MBD5, MBD6, MBTPS2, MCF2L, MCL1, MCM2, MCM3AP-AS1, MCM5, MCM7, MCMBP, MCMDC2,
MCRIP1, MCRIP2, MCRS1, MCTS1, MCTS2, MCUB, MDFIC, MDH2, MDN1, ME2, MEAF6, MECOM, MED1, MED26, MED31, MEF2A, MEF2D, MEGF6, MEI1, MEIS2, MELTF-AS1, MEPCE, MET, METTL15, METTL16,
METTL17, METTL21A, METTL26, METTL2A, METTL2B, METTL5, METTL8, MEX3C, MEX3D, MFAP1, MFAP3, MFAP4, MFF, MFF-DT, MFSD1, MFSD11, MFSD12, MFSD2A, MGA, MGAT1, MGAT3, MGAT5B, MGLL, MGME1, MGMT,
MGRN1, MGST2, MHENCR, MICA, MICAL1, MICAL2, MID1IP1, MIEF1, MIER2, MIGA1, MIMS1, MINCR, MIOX, MIPOL1, MIR142HG, MIR153-1, MIR17HG, MIR191, MIR193A, MIR22HG, MIR3142HG, MIR3178, MIR3190, MIR3199-2, MIR34AHG,
MIR3621, MIR378D2HG, MIR3913-1, MIR3936HG, MIR4258, MIR4269, MIR4449, MIR4470, MIR4492, MIR4515, MIR4522, MIR4674, MIR4692, MIR4716, MIR4727, MIR4734, MIR4736, MIR4754, MIR5087, MIR5091, MIR5093, MIR5188, MIR5696, MIR635, MIR6508,
MIR6775, MIR6790, MIR7111, MIR7155, MIR8059, MIRLET7IHG, MIS12, MIS18BP1, MISP3, MIX23, MKKS, MKLN1, MKNK2, MKRN2, MLF1, MLF1-DT, MLH3, MLKL, MLLT10, MLXIP, MMAB, MMACHC, MMADHC, MMS19, MMS22L,
MNX1, MOB3A, MOB4, MORC2-AS1, MORC3, MORN1, MORN2, MOSMO, MPDU1, MPDU1-AS1, MPHOSPH6, MPLKIP, MPND, MPP2, MPZ, MR1, MREG, MRFAP1, MRM2, MRM3, MROH1, MROH6, MRPL16, MRPL20, MRPL20-AS1,
MRPL21, MRPL22, MRPL27, MRPL3, MRPL33, MRPL34, MRPL36, MRPL40, MRPL43, MRPL48, MRPL53, MRPS17, MRPS18A, MRPS18B, MRPS21, MRPS25, MRPS27, MRPS28, MRPS31, MRPS33, MRPS34, MRPS6, MRRF, MRTO4, MS4A18,
MSH6, MSL2, MSL3, MSL3P1, MT1E, MTA1, MTCH2, MTCL1, MTERF1, MTF2, MTG2, MTHFD1, MTHFD2, MTHFS, MTHFSD, MTLN, MTMR10, MTMR2, MTMR9LP, MTO1, MTPAP, MTPN, MTR, MTREX, MTRF1,
MTX3, MUC5B, MUTYH, MVK, MX1, MXD1, MXD4, MYBBP1A, MYBL1, MYC, MYG1, MYH9, MYL5, MYL6, MYL6B, MYL6B-AS1, MYO18A, MYO5A, MYO5B, MYO5C, MYO6, MZB1, MZT2B, N4BP1, NAA20,
NAA25, NAA35, NAA38, NAA50, NAA60, NAA80, NAALADL2, NAB2, NACA4P, NACC2, NADK, NADK2, NADSYN1, NAE1, NAF1, NAGLU, NANP, NANS, NAPA, NAPEPLD, NAPRT, NARF, NARF-AS2, NARS2, NAT16,
NAT8, NAV2, NAXD, NAXE, NBN, NBPF19, NBPF25P, NBPF9, NCAPD3, NCAPG, NCKAP5L, NCOA5, NCOA6, NCOA7, NDC1, NDFIP1, NDRG2, NDST1, NDUFA10, NDUFA12, NDUFA2, NDUFAF1, NDUFAF3, NDUFAF5, NDUFAF6,
NDUFAF7, NDUFC2, NDUFC2-KCTD14, NDUFS6, NDUFV1, NDUFV1-DT, NEAT1, NECAB2, NEDD1, NEDD8, NEDD8-MDP1, NEK1, NEK11, NEK3, NEK9, NELFA, NELFB, NELFE, NELL2, NEMF, NEMP1, NEMP2, NEMP2-DT, NET1, NEURL2,
NFATC2, NFATC3, NFATC4, NFE2L1, NFE2L2, NFE2L3, NFKB1, NFKBIA, NFKBID, NFKBIZ, NFS1, NFU1, NFX1, NFYB, NFYC, NGEF, NGLY1, NGRN, NHEJ1, NHERF2, NHLRC1, NHP2, NHSL1, NICN1, NIFK,
NIN, NINJ2-AS1, NIPA1, NIPA2, NIPAL2, NIPAL3, NIPSNAP2, NIT2, NKAIN4, NKRF, NKTR, NKX3-2, NLGN1, NLRC5, NLRP1, NME2, NME6, NMRAL1, NMRK1, NMT1, NOA1, NOB1, NOC3L, NOC4L, NOCT,
NOD1, NOD2, NOL11, NOL3, NOP16, NOP53-AS1, NOP56, NOTCH1, NOX5, NOXO1, NPEPPS, NPHS1, NPIPB2, NPL, NPLOC4, NPM1, NPR1, NPRL2, NPRL3, NPW, NQO2, NQO2-AS1, NR1D1, NR1I2, NR2C2,
NR2F2, NR4A2, NRBF2, NREP, NRF1, NRG2, NRL, NRSN2, NRSN2-AS1, NSD1, NSD3, NSMCE1, NSMCE1-DT, NSMCE4A, NSUN5, NSUN7, NT5C3A, NT5DC3, NT5DC4, NT5M, NTHL1, NUB1, NUBP1, NUBPL, NUCB2,
NUCLEOLIN, NUDC, NUDCD2, NUDT1, NUDT16-DT, NUDT16L1, NUDT18, NUDT3, NUFIP1, NUFIP2, NUMA1, NUMBL, NUP107, NUP155, NUP37, NUP43, NUP62, NUP93, NUP93-DT, NUP98, NXF1, NXNL2, NXPE3, NXT1, OAZ1,
OBI1, OBSCN-AS1, OCEL1, ODAD1, ODAD4, ODC1, OGFOD3, OGFR, OGFR-AS1, OLA1, ONECUT1, OOEP, OPA1, OPLAH, ORAI1, ORC3, ORC4, ORC5, OSCP1, OSGEPL1, OSGEPL1-AS1, OSGIN2, OSTC, OSTF1, OSTM1,
OTOP2, OTUD3, OTUD4, OTUD5, OTUD6B, OTUD6B-AS1, OTUD7A, OTULIN, OTULIN-DT, OTX1, OVOL1-AS1, OXA1L, OXA1L-DT, OXCT1, OXSM, OXSR1, P2RX1, P2RX2, P2RX4, P2RY11, P3H4, P4HA2, P4HB, PA2G4, PABIR1,
PABPC1, PABPN1, PACSIN3, PAFAH1B1, PAFAH1B2, PAICS, PAIP1, PAM16, PAPOLA, PARD3B, PARD6A, PARG, PARGP1, PARK7, PARL, PARP10, PARP12, PARP16, PARP3, PARP6, PARPBP, PARVB, PBX3, PC, PCBP1-AS1,
PCBP2, PCBP4, PCDH1, PCDH8, PCDHAC1, PCGF3-AS1, PCLAF, PCMT1, PCMTD2, PCNA, PCNX4, PCNX4-DT, PCTP, PCYOX1, PCYOX1L, PDAP1, PDCD11, PDCD2, PDCD2L, PDCD7, PDE2A, PDE2A-AS1, PDE4A, PDE6B, PDE7A,
PDE8A, PDF, PDGFB, PDHB, PDIA5, PDIA6, PDK1, PDLIM1, PDP1, PDPK1, PDPR, PDS5A, PDSS1, PDSS2, PDXK, PDXP, PDXP-DT, PDZD8, PECR, PEDS1, PEDS1-UBE2V1, PER1, PES1, PET117, PEX14,
PEX3, PEX39, PEX6, PEX7, PFAS, PFDN6, PFKFB2, PFKFB3, PFKFB3-AS1, PFKP, PFN2, PGAM5, PGAP2, PGBD2, PGCKA1, PGGT1B, PGLS, PGLS-DT, PGLYRP2, PGP, PGRMC2, PHC2, PHF10, PHF14, PHF19,
PHF20, PHF3, PHF5A, PHLDB1, PHLPP2, PHRF1, PI4K2A, PIERCE2, PIEZO1, PIGC, PIGH, PIGK, PIGL, PIGT, PIGX, PIGZ, PIK3CB, PIK3IP1, PIK3R1, PIK3R2, PIK3R4, PIKFYVE, PIM1, PIMREG, PIP4K2A,
PIP4P2, PITHD1, PITPNA, PITPNB, PITPNM1, PITPNM2, PITX1, PITX1-AS1, PITX3, PIWIL2, PIWIL4, PJA2, PKN1, PKNOX1, PKP4, PLAC8, PLAG1, PLAGL2, PLBD2, PLD6, PLEC, PLEKHF2, PLEKHG3, PLEKHG4, PLEKHG6,
PLEKHJ1, PLK3, PLLP, PLRG1, PLSCR3, PLXDC1, PLXNC1, PLXND1, PMPCA, PMPCB, PMS2, PMS2CL, PMS2P4, PNISR, PNO1, PNP, PNPLA4, PNPLA8, PNPO, PNPT1, PNRC1, PNRC1-DT, PODXL2, POFUT1, POGK,
POGLUT2, POGZ, POLA2, POLD3, POLD4, POLDIP3, POLE2, POLE4, POLI, POLN, POLR1F, POLR1G, POLR2B, POLR2D, POLR2G, POLR2H, POLR2I, POLR2L, POLR2M, POLR3B, POLR3G, POLR3K, POM121C, POMZP3, POR,
POT1, POU2AF1, POU2F1, POU5F1, PPA1, PPAN, PPAN-P2RY11, PPAT, PPCDC, PPCS, PPDPF, PPFIA3, PPFIA4, PPIE, PPIG, PPIH, PPIL2, PPIL6, PPM1A, PPM1B, PPM1G, PPM1K, PPM1L, PPM1M, PPM1N,
PPME1, PPOX, PPP1CB, PPP1R10, PPP1R13L, PPP1R14B, PPP1R15A, PPP1R2, PPP1R35-AS1, PPP1R3B, PPP1R3D, PPP1R3E, PPP1R8, PPP2R1A, PPP2R2A, PPP2R5C, PPP3CA, PPP3CC, PPP4R1, PPP4R2, PPP4R3B, PPP4R3B-DT, PPP6R1, PPT1, PRAF2,
PRAG1, PRANCR, PRCC, PRCP, PRDM15, PRDM2, PRDM4, PRDX1, PRDX4, PRECSIT, PRELID1, PRELID3A, PREPL, PREX1, PRH1, PRICKLE3, PRKACA, PRKAG1, PRKAG2, PRKAR1A, PRKCD, PRKCH, PRKCH-AS1, PRKD3, PRKD3-DT,
PRMT7, PRMT9, PROCA1, PRORSD1P, PROSER1, PRP4K, PRPF3, PRPF39, PRPF39-DT, PRPF4, PRPF40B, PRPF6, PRR3, PRR4, PRR5, PRR5-ARHGAP8, PRR7, PRRC2A, PRRC2C, PRRT2, PRTFDC1, PRTN3, PRXL2B, PSD, PSD2-AS1,
PSENEN, PSG4, PSG6, PSMA3-AS1, PSMA6, PSMA7, PSMD12, PSMD14, PSMD14-DT, PSMD3, PSMD5, PSMD7, PSMD7-DT, PSMD9, PSMF1, PSMG1, PSMG3, PSMG3-AS1, PSPH, PSRC1, PSTK, PSTPIP1, PTCD1, PTDSS1, PTGES3,
PTGES3L, PTGES3L-AARSD1, PTH1R, PTK2B, PTMA, PTP4A2, PTPA, PTPDC1, PTPN1, PTPN12, PTPN13, PTPN18, PTPN2, PTPN23, PTPN4, PTPN6, PTPRA, PTPRE, PTPRF, PTRH2, PUF60, PUM1, PUM2, PURA, PURB,
PURG, PUS1, PUS7, PVT1, PWP1, PWWP3A, PXK, PXN, PXN-AS1, PXYLP1, PYGO2, PYROXD2, QKI, QNG1, QPCTL, QTGAL, QTMAN, QTRT2, R3HDM2, R3HDM2-DT, RAB11A, RAB11FIP1, RAB11FIP3, RAB18, RAB22A,
RAB24, RAB37, RAB3GAP1, RAB3GAP2, RAB40B, RAB40C, RAB42, RAB4A, RAB4A-AS1, RAB5A, RAB5IF, RAB7A, RAB8A, RAB9B, RABGEF1, RABGGTA, RAD17, RAD21L1, RAD23A, RAD23B, RAD50, RAD51C, RAD52, RAD54B, RAD9A,
RAD9B, RADIL, RAE1, RAF1, RALA, RALB, RALGDS, RAMAC, RAMP3, RAN, RANBP1, RANBP17, RANBP2, RANBP9, RAP1B, RAP1GAP2, RAP2B, RAPGEF3, RARG, RARS2, RASA1, RASA2, RASA3, RASGEF1B, RASGRF1,
RASGRP1, RASIP1, RBAK, RBAK-RBAKDN, RBBP4, RBBP5, RBFA, RBKS, RBM12, RBM14, RBM14-RBM4, RBM17, RBM18, RBM19, RBM26, RBM26-AS1, RBM28, RBM34, RBM39, RBM4, RBM45, RBM47, RBM5, RBM6, RBM8A,
RBX1, RC3H2, RCBTB2, RCC1, RCC1L, RCHY1, RCL1, RCN1, RDH10-AS1, RECQL5, REEP3, REEP5, RELL2, REPIN1, REPS1, RERE, RERG, RETREG2, REX1BD, RF02164, RFC1, RFX2, RGCC, RGL1, RGMB,
RGMB-AS1, RGS1, RGS16, RGS20, RGS3, RGS6, RHBDD1, RHBDD3, RHBDF2, RHCE, RHCG, RHEBL1, RHOBTB1, RHOBTB3, RHOF, RHOG, RHOQ, RHOT2, RHPN1, RIBC2, RIC8A, RIC8B, RILP, RIMOC1, RINL,
RINT1, RIOK1, RIOK2, RIOX1, RIOX2, RIPK4, RIPOR1, RITA1, RLN1, RMC1, RMDN1, RMND5B, RMP64, RN7SL2, RN7SL3, RN7SL30P, RN7SL337P, RN7SL363P, RN7SL525P, RN7SL692P, RNA5S12, RNA5S6, RNA5SP155, RNA5SP21, RNA5SP492,
RNA5SP89, RNASEH2A, RNF11, RNF113A, RNF121, RNF126, RNF13, RNF130, RNF135, RNF138, RNF144A, RNF145, RNF149, RNF157, RNF157-AS1, RNF166, RNF187, RNF19A, RNF19B, RNF2, RNF207, RNF220, RNF223, RNF227, RNF24,
RNF32, RNF32-DT, RNF34, RNF38, RNF4, RNF43, RNFT1, RNFT1-DT, RNFT2, RNH1, RNMT, RNPC3, RNPC3-DT, RNPEP, RNPEPL1, RNPS1, RNU1-1, RNU11, RNU2-17P, RNU2-2, RNU4-1, RNU4-2, RNU4ATAC, RNU5A-1, RNU5A-8P,
RNU5B-1, RNU5D-1, RNU5E-1, RNU5E-4P, RNU5E-6P, RNU5F-1, RNU6-1055P, RNU6-1105P, RNU6-1149P, RNU6-403P, RNU6-7, RNU6-8, RNU6-826P, RNU6-925P, RNU6ATAC, RNU6ATAC11P, RNU7-1, RNU7-27P, RNU7-54P, RNVU1-14, RNVU1-15, RNVU1-19, RNVU1-2, RNVU1-21, RNVU1-26,
RNVU1-27, RNVU1-28, RNVU1-2A, RNVU1-4, RO60, ROCK1P1, ROGDI, ROMO1, RORC, RP9, RPA1, RPA2, RPA3, RPF2, RPL10A, RPL12, RPL13, RPL17, RPL17-C18orf32, RPL21, RPL22, RPL22L1, RPL23A, RPL27, RPL27A,
RPL3, RPL31, RPL32, RPL34, RPL34-DT, RPL36, RPL37, RPL37A, RPL37A-DT, RPL38, RPLP0, RPLP1, RPP40, RPRD1B, RPRD2, RPS11, RPS13, RPS16, RPS17, RPS2, RPS20, RPS21, RPS21-DT, RPS24, RPS25,
RPS26, RPS26P59, RPS27A, RPS5, RPS6, RPS6KA4, RPS6KA5, RPS6KB1, RPS6KL1, RPS8, RPS9, RPSA, RPSAP31, RPTOR, RRAS2, RRM2B, RRP1, RRP12, RRP1B, RRP36, RRP9, RRS1, RRS1-DT, RSAD1, RSL24D1,
RSPH3, RTF1, RTN2, RUBCN, RUNX3, RUSF1, RUSF1-DT, RUVBL1, RWDD3, RWDD3-DT, RYK, S100A10, S100A14, S100A2, S100A4, SAC3D1, SAE1, SAFB, SAFB2, SAG, SAMD11, SAMD12, SAMD4B, SAMM50, SAP18,
SAR1B, SARM1, SART1, SASH3, SAT1, SAT1-DT, SAXO2, SAXO4, SAXO5, SAYSD1, SBNO1, SBNO1-AS1, SCAF1, SCAF11, SCAF4, SCAMP5, SCAP, SCAPER, SCARB1, SCARNA13, SCARNA2, SCCPDH, SCIRT, SCLY, SCMH1-DT,
SCP2, SCRIB, SCUBE1, SDCBP, SDE2, SDF2L1, SDF4, SDHA, SDHAP4, SDK1, SDSL, SEC14L1, SEC16A, SEC22C, SEC23A, SEC23IP, SEC24B, SEC24C, SEC24D, SEC61A1, SEC61A2, SEC63, SECISBP2, SEH1L, SELENOI,
SELENOOLP, SELENOS, SELENOT, SELL, SEMA3C, SEMA4A, SEMA4C, SEMA4D, SEMA7A, SEPHS2, SEPSECS, SEPTIN4, SEPTIN7P9, SEPTIN8, SEPTIN9, SEPTIN9-DT, SERBP1, SERINC5, SERP1, SERPINA5, SERPINB1, SERPINB9, SERPINE1, SERPINF1, SERTAD3,
SET, SETD6, SETDB1, SETMAR, SF3A2, SF3B1, SF3B6, SFMBT1, SFSWAP, SFT2D2, SFT2D3, SFXN5, SGF29, SGTA, SH2B2, SH2B3, SH2D2A, SH2D5, SH2D6, SH3BGR, SH3BP2, SH3BP5, SH3GLB2, SH3KBP1, SH3YL1,
SHARPIN, SHB, SHC1, SHC4, SHISA5, SHISAL2A, SHLD1, SHLD3, SHPK, SHQ1, SIDT2, SIL1, SIPA1L3, SIRT4, SIRT5, SIRT7, SKAP1, SKAP2, SKIC2, SKIDA1, SKP1, SLAMF8, SLBP, SLC12A2, SLC12A2-DT,
SLC12A9, SLC12A9-AS1, SLC16A3, SLC17A5, SLC19A1, SLC19A2, SLC1A3, SLC20A2, SLC22A23, SLC22A31, SLC22A5, SLC24A1, SLC25A10, SLC25A12, SLC25A15, SLC25A19, SLC25A21, SLC25A26, SLC25A28, SLC25A29, SLC25A33, SLC25A36, SLC25A39, SLC25A4, SLC25A40,
SLC25A43, SLC25A51, SLC25A6, SLC26A2, SLC27A3, SLC27A5, SLC29A1, SLC2A1, SLC2A1-DT, SLC2A11, SLC2A13, SLC2A4, SLC2A6, SLC2A8, SLC30A3, SLC30A5, SLC30A9, SLC33A1, SLC33A2, SLC35A3, SLC35A4, SLC35D4, SLC35E4, SLC35F5, SLC35G1,
SLC36A4, SLC37A1, SLC38A1, SLC38A2, SLC38A4-AS1, SLC38A6, SLC38A9, SLC39A13, SLC39A6, SLC39A8, SLC3A2, SLC41A2, SLC43A2, SLC44A1, SLC48A1, SLC4A7, SLC52A2, SLC5A3, SLC60A1, SLC60A2, SLC60A2-DT, SLC66A3, SLC6A6, SLC75A1, SLC7A5,
SLC7A5P1, SLC7A6, SLC7A6OS, SLC7A8, SLC9A3-OT1, SLCO4A1, SLCO5A1, SLCO5A1-AS1, SLF2, SLTM, SLX4, SLX9, SMAD2, SMAD3, SMAD5, SMAD6, SMAP2, SMARCA4, SMARCAD1, SMARCAD1-DT, SMARCC1, SMARCD2, SMC1B, SMC3, SMC5,
SMC6, SMG1, SMG1P1, SMG1P3, SMG1P4, SMG6, SMIM19, SMIM2-AS1, SMIM35, SMIM5, SMPD2, SMPD4, SMPDL3B, SMU1, SMUG1, SMURF2, SMYD4, SNAI1, SNAP25-AS1, SNAP47, SNAPC2, SNAPC4, SNF8, SNHG1, SNHG10,
SNHG12, SNHG15, SNHG16, SNHG17, SNHG29, SNHG31, SNHG32, SNHG4, SNHG5, SNHG7, SNIP1, SNN, SNORA16A, SNORA48, SNORA78, SNORA7A, SNORD118, SNORD12C, SNORD13, SNORD1C, SNORD25, SNORD26, SNORD42B, SNORD43, SNORD46,
SNORD48, SNORD50B, SNORD54, SNORD55, SNORD58B, SNRK, SNRNP25, SNRPA, SNRPB, SNRPD1, SNRPD2, SNRPD3, SNRPE, SNRPF, SNRPF-DT, SNRPG, SNTA1, SNX10-AS1, SNX11, SNX12, SNX19, SNX29, SNX30, SNX30-DT, SNX5,
SNX6, SOCS2, SOCS7, SOD2, SOX12, SOX13, SOX18, SOX9-AS1, SP1, SP100, SP140L, SP5, SPAG17, SPAG4, SPAG7, SPATA13, SPATA17, SPATA2, SPATA20, SPATA2L, SPATA6L, SPATS2L, SPCS1, SPCS2, SPCS3-AS1,
SPDL1, SPECC1, SPESP1, SPG11, SPG21, SPHK1, SPIN1, SPINT2, SPIRE2, SPMIP4, SPN, SPOPL, SPOUT1, SPPL2B, SPPL3, SPRED2, SPRING1, SPTAN1, SPTBN1, SPTSSB, SQOR, SQSTM1, SRA1, SRCAP-AS1, SRD5A3-AS1,
SREK1, SRFBP1, SRGAP3, SRM, SRP19, SRP54, SRP68, SRPK1, SRRD, SRRM1, SRRM2, SRRM2-AS1, SRRM3, SRRT, SRSF10, SRSF11, SRSF2, SRSF3, SRSF4, SRSF5, SRSF6, SRSF7, SRSF9, SS18L1, SSB,
SSBP1, SSBP3, SSBP4, SSC4D, SSH1, SSH2, SSR4, SSTR5, SSTR5-AS1, ST13, ST3GAL1, ST3GAL3, ST3GAL5, ST3GAL6, ST7-OT4, STAG3, STAG3L3, STAG3L4, STAG3L5P, STAP2, STARD10, STARD13, STARD5, STARD9, STAT1,
STAT3, STAT4-AS1, STAT6, STC2, STEAP1, STEAP2, STEAP2-AS1, STIM1, STING1, STIP1, STK10, STK25, STK3, STK32C, STK38L, STK40, STMN1, STN1, STON2, STPG1, STRADB, STRN, STUB1, STUB1-DT, STX17,
STX18, STX18-AS1, STX3, STX4, STXBP2, STXBP3, STXBP6, STYXL1, SUGCT, SUGP2, SUGT1, SUGT1-DT, SUGT1P1, SUGT1P3, SUGT1P4-STRA6LP, SUGT1P4-STRA6LP-CCDC180, SULT6B1, SUMO2, SUPT5H, SUPV3L1, SUSD3, SUSD6, SUV39H2, SVIL-AS1, SYCE2,
SYCP2, SYNCRIP, SYNE4, SYNGAP1, SYNGR3, SYNJ2BP, SYNJ2BP-COX16, SYNM, SYP, SYPL1, SYT7, SYT8, SYVN1, SZRD1, TACC3, TADA2A, TAF10, TAF13, TAF1A, TAF1A-AS1, TAF2, TAF4B, TAF6, TAF9, TAL2,
TAOK3, TARBP2, TARS2, TAS2R1, TASOR, TASOR2, TATDN2, TBC1D1, TBC1D10A, TBC1D14, TBC1D22A, TBC1D23, TBC1D24, TBC1D2B, TBC1D30, TBC1D31, TBC1D9, TBC1D9B, TBCB, TBCD, TBKBP1, TBL2, TBX10, TBX6, TCAIM,
TCAM1P, TCEA1, TCEA2, TCEAL1, TCERG1, TCF25, TCF7, TCFL5, TCHP, TCL1A, TCTN1, TDG, TDP1, TDRD5, TDRKH, TDRKH-AS1, TEAD3, TEAD4, TECPR1, TEDC1, TELO2, TENT2, TENT4A, TENT4B, TERF2,
TERT, TESC, TESMIN, TET2, TEX14, TEX22, TEX30, TEX38, TEX9, TFAM, TFAP2A, TFEB, TFF3, TFR2, TGFB1, TGFB3, TGFBRAP1, TGIF1, TGIF2, TH2LCRR, THADA, THAP5, THAP6, THAP7, THAP7-AS1,
THBS3-AS1, THBS4, THEM6, THG1L, THNSL1, THOC1, THOC2, THOC5, THOC6, THOC7, THOP1, THRA, THRB, THSD4, THUMPD2, THUMPD3, TIAL1, TIAM1, TIGD1, TIGD2, TIGD3, TIGD6, TIGD7, TIMM10B, TIMM21,
TIMM22, TIMM23, TIMM23B, TIMM9, TINF2, TIPIN, TIRAP, TJP1, TJP2, TK2, TKT, TLCD3A, TLCD3B, TLCD5, TLE3, TLE5, TLK1, TLN2, TM4SF1, TM4SF19-AS1, TM9SF3, TMA7, TMBIM1, TMC6, TMCO1,
TMCO6, TMED1, TMED10, TMED3, TMED7, TMED7-TICAM2, TMED9, TMEM109-DT, TMEM116, TMEM120A, TMEM125, TMEM131, TMEM138, TMEM141, TMEM154, TMEM161A, TMEM161B, TMEM161B-DT, TMEM164, TMEM165, TMEM168, TMEM169, TMEM170B, TMEM178B, TMEM18,
TMEM18-DT, TMEM183A, TMEM184A, TMEM185B, TMEM186, TMEM187, TMEM216, TMEM231, TMEM238L, TMEM243, TMEM248, TMEM250, TMEM258, TMEM259, TMEM263, TMEM263-DT, TMEM267, TMEM268, TMEM273, TMEM30A-DT, TMEM42, TMEM43, TMEM63A, TMEM64, TMEM65,
TMEM67, TMEM70, TMEM80, TMEM87A, TMEM87B, TMEM91, TMEM97, TMPO, TMPRSS4, TMSB4X, TMTC3, TMX3, TNFAIP3, TNFRSF10A, TNFRSF10A-DT, TNFRSF10B, TNFRSF1B, TNFRSF21, TNFSF13, TNFSF9, TNIP2, TNK2, TNKS2-DT, TNPO2, TNRC6B,
TNS4, TOB1, TOB1-AS1, TOB2, TOE1, TOLLIP, TOLLIP-DT, TOM1L2, TOMM34, TOMM40, TOMM70, TONSL, TOP1, TOP1MT, TOP2B, TOP6BL, TP53BP2, TP53INP1, TPCN1, TPD52, TPD52L1, TPI1, TPK1, TPM3, TPM4,
TPRA1, TPRG1, TPRN, TRA2B, TRAF3IP3, TRAF4, TRAF7, TRAJ19, TRAJ23, TRAJ24, TRAJ7, TRAK2, TRAM2-AS1, TRAP1, TRAPPC13, TRAPPC2L, TRAPPC3, TRAPPC4, TRAPPC8, TRCR1, TRERF1, TRIB3, TRIM16L, TRIM2, TRIM23,
TRIM25, TRIM28, TRIM35, TRIM36, TRIM39, TRIM4, TRIM45, TRIM59, TRIM59-IFT80, TRIM7, TRIM8, TRIO, TRIP12, TRIP13, TRIP4, TRIP6, TRIR, TRMT10C, TRMT2A, TRMT5, TRPC4AP, TRPM7, TRPV2, TRPV3, TSC2,
TSC22D3, TSFM, TSG101, TSGA10, TSKU, TSKU-AS1, TSLIG1, TSLIG2, TSLIG3C, TSN, TSNARE1, TSNAX, TSNAX-DISC1, TSNAX-DT, TSPAN1, TSPAN10, TSPAN14, TSPAN4, TSPOAP1, TSPOAP1-AS1, TSR3, TSSC4, TSSK3, TSTD1, TTC1,
TTC12, TTC12-DT, TTC13, TTC19, TTC21B, TTC27, TTC28-AS1, TTC3, TTC32, TTC38, TTC39A, TTC41P, TTC9C, TTI1, TTI2, TTLL11, TTLL12, TTLL4, TTPAL, TTYH1, TTYH3, TUBB4B, TUBD1, TUBGCP2, TUBGCP3,
TUBGCP6, TULP3, TUSC2, TVP23A, TWNK, TWSG1, TXLNA, TXN2, TXNDC11, TXNDC17, TXNDC5, TXNDC9, TXNIP, TXNL4A, TXNRD1, TYK2, TYSND1, TYW2, TYW3, U2AF1L4, U2AF2, U62631.1, UAP1L1, UBA1, UBA6,
UBA6-DT, UBAC2, UBAP2L, UBB, UBC, UBE2B, UBE2D2, UBE2D3, UBE2D4, UBE2E1, UBE2E2, UBE2E2-DT, UBE2E3, UBE2F, UBE2F-SCLY, UBE2G1, UBE2G2, UBE2H, UBE2L3, UBE2L5, UBE2N, UBE2Q1, UBE2Q2, UBE2Q2P1, UBE2S,
UBE2V1, UBE2V2, UBE2Z, UBE3D, UBE4A, UBN1, UBP1, UBTD1, UBXN11, UBXN6, UCA1, UCHL5, UCP2, UEVLD, UFSP1, ULK3, UMAD1, UMODL1, UMPS, UNC13D, UPF1, UPF2, UQCC1, UQCC6, UQCRB,
URB1, URGCP, URI1, USE1, USF2, USH1G, USHBP1, USP14, USP22, USP25, USP28, USP3, USP3-AS1, USP37, USP38, USP4, USP42, USP46, USP46-DT, USP48, USP53, USP7, USPL1, UST, UTP11,
UTP15, UTP4, UTS2B, UVSSA, VAC14, VAMP1, VAMP2, VAPB, VARS2, VASP, VCF2, VDAC1, VDAC2, VEGFA, VEPH1, VESTAR, VEZT, VGLL4, VHL, VILL, VIM, VIM-AS1, VIPR1, VLDLR, VLDLR-AS1,
VMA21, VMP1, VOPP1, VPS13B, VPS13B-DT, VPS13C, VPS26A, VPS26B, VPS26C, VPS29, VPS45, VPS51, VPS8, VPS9D1, VPS9D1-AS1, VRK3, VSIG10, VSIG10L, VSIR, VTA1, VTCN1, VWA1, WAC, WARS1, WARS2-AS1,
WASHC2A, WDFY1, WDR1, WDR19, WDR25, WDR33, WDR36, WDR37, WDR43, WDR45, WDR45B, WDR46, WDR48, WDR53, WDR54, WDR74, WDR81, WDR82, WDR89, WDR90, WDR97, WDSUB1, WEE1, WEE2-AS1, WHRN,
WHSC1L2P, WIPF1, WIPI2, WNT10A, WNT10B, WNT2B, WRNIP1, WSB1, WSB2, WTAP, WWP2, XAF1, XKR9, XNDC1N, XPNPEP3, XPO4, XPO6, XPOT, XRCC3, XRCC5, XRCC6, XRN2, XRRA1, XTBD1, XYLT2,
YARS2, YBX2, YEATS4, YES1, YIPF5, YIPF6, YKT6, YME1L1, YOD1, YPEL3, YPEL5, YTHDC1, YTHDC2, YTHDF1, YTHDF3, YWHAH, YWHAZ, Y_RNA, Z99572.1, ZAR1L, ZBED4, ZBED8, ZBTB1, ZBTB10, ZBTB14,
ZBTB22, ZBTB24, ZBTB25, ZBTB33, ZBTB34, ZBTB35, ZBTB38, ZBTB4, ZBTB44, ZBTB44-DT, ZBTB6, ZBTB7C, ZC3H12A, ZCCHC10, ZCCHC14, ZCCHC24, ZCCHC7, ZCWPW1, ZDHHC21, ZDHHC7, ZFAND2B, ZFAND4, ZFAND5, ZFAND6, ZFAS1,
ZFAT, ZFHX3, ZFP3, ZFP3-DT, ZFP36, ZFP69, ZFP69B, ZFP82, ZFP91, ZFPM1, ZFX, ZFYVE21, ZFYVE27, ZFYVE28, ZGPAT, ZHX1, ZMAT1, ZMIZ1, ZMIZ2, ZMYM4, ZMYM6, ZMYND12, ZMYND8, ZNF10, ZNF114,
ZNF12, ZNF134, ZNF140, ZNF141, ZNF143, ZNF143-AS1, ZNF146, ZNF148, ZNF155, ZNF160, ZNF174, ZNF180, ZNF213, ZNF213-AS1, ZNF223, ZNF232, ZNF232-AS1, ZNF236-DT, ZNF239, ZNF24, ZNF248, ZNF250, ZNF256, ZNF266, ZNF271P,
ZNF274, ZNF280C, ZNF280D, ZNF282, ZNF284, ZNF286B, ZNF292, ZNF3, ZNF316, ZNF326, ZNF331, ZNF337-AS1, ZNF343, ZNF354B, ZNF354C, ZNF391, ZNF41, ZNF420, ZNF428, ZNF438, ZNF446, ZNF460, ZNF473, ZNF48, ZNF485,
ZNF510, ZNF511, ZNF511-PRAP1, ZNF514, ZNF518A, ZNF529, ZNF529-AS1, ZNF542P, ZNF544, ZNF565, ZNF567, ZNF56P, ZNF57, ZNF574, ZNF575, ZNF580, ZNF581, ZNF584, ZNF593, ZNF596, ZNF598, ZNF599, ZNF623, ZNF628, ZNF639,
ZNF641, ZNF644, ZNF653, ZNF692, ZNF692-DT, ZNF696, ZNF7, ZNF700, ZNF706, ZNF721, ZNF736, ZNF740, ZNF75A, ZNF76, ZNF764, ZNF771, ZNF775, ZNF780B, ZNF782, ZNF783, ZNF785, ZNF786, ZNF79, ZNF800, ZNF821,
ZNF839, ZNF84, ZNF84-DT, ZNF843, ZNF891, ZNF892, ZNFX1, ZNHIT3, ZNRF1, ZNRF2, ZNRF3, ZRANB3, ZSCAN10, ZSCAN2, ZSCAN29, ZSCAN30, ZSCAN32, ZSCAN5A, ZSCAN5A-AS1, ZSWIM2, ZSWIM4, ZSWIM7, ZSWIM9, ZYG11B, ZZZ3
